Organism: Homo sapiens
Source: Rat Genome Database disease ontology annotations
Evidence codes: IAGP association of genotype and phenotype

Genes annotated directly (1):
- ABCA3 (ATP binding cassette subfamily A member 3): IAGP from ClinVar PMID:25741868

Disease: Congenital Pulmonary Lymphangiectasia
Identifier: DOID:9006458
Synonyms: CPL; pulmonary cystic lymphangiectasis; pulmonary lymphangiectasia; pulmonary lymphangiomatosis
Parent terms: is a lung disease; is a Lymphangiectasis
